Organism: Rattus norvegicus
Source: miEAA, miRWalk GO mature

microRNAs (3):
- rno-miR-124-3p
- rno-miR-133a-3p
- rno-miR-18a-5p

microRNA set: GO0071549 cellular response to dexamethasone stimulus
